Organism: Homo sapiens
Source: Harmonizome dataset GeneRIF Biological Term Annotations
Set type: biological term
Association: gene-biological term associations from literature-supported statements describing functions of genes
Measurement: association by literature curation

Genes (34):
- BMP1 (bone morphogenetic protein 1)
- TLR8 (toll like receptor 8)
- MAP1LC3A (microtubule associated protein 1 light chain 3 alpha)
- TIMP3 (TIMP metallopeptidase inhibitor 3)
- TP63 (tumor protein p63)
- VEGFA (vascular endothelial growth factor A)
- SMAD7 (SMAD family member 7)
- PTGS1 (prostaglandin-endoperoxide synthase 1)
- RUNX1 (RUNX family transcription factor 1)
- STAT3 (signal transducer and activator of transcription 3)
- CTNNB1 (catenin beta 1)
- POSTN (periostin)
- LGALS7 (galectin 7)
- PIK3CA (phosphatidylinositol-4,5-bisphosphate 3-kinase catalytic subunit alpha)
- AGTR1 (angiotensin II receptor type 1)
- TIMP2 (TIMP metallopeptidase inhibitor 2)
- EGFR (epidermal growth factor receptor)
- MYOCD (myocardin)
- TLR7 (toll like receptor 7)
- SERPINH1 (serpin family H member 1)
- TP73 (tumor protein p73)
- AGTR2 (angiotensin II receptor type 2)
- TGFB1 (transforming growth factor beta 1)
- TLR6 (toll like receptor 6)
- POMC (proopiomelanocortin)
- S100A8 (S100 calcium binding protein A8)
- NCAM1 (neural cell adhesion molecule 1)
- CDKN1B (cyclin dependent kinase inhibitor 1B)
- COL12A1 (collagen type XII alpha 1 chain)
- PCNA (proliferating cell nuclear antigen)
- CXCR3 (C-X-C motif chemokine receptor 3)
- TGFBR1 (transforming growth factor beta receptor 1)
- TIMP1 (TIMP metallopeptidase inhibitor 1)
- NGFR (nerve growth factor receptor)

Set: scars
